# insulin secretion involved in cellular response to glucose stimulus

Organism: Mus musculus
Source: miEAA, miRPathDB GO Biological process mature

microRNAs (5):
mmu-miR-151-3p, mmu-miR-1a-3p, mmu-miR-206-3p, mmu-miR-378b, mmu-miR-463-3p
